# MRS 2578

Organism: Homo sapiens
Source: Probes & Drugs

Targets (7):
- ALDH1A1 (aldehyde dehydrogenase 1 family member A1): biochemical pActivity 4.4
- CYP3A4 (cytochrome P450 family 3 subfamily A member 4): biochemical pActivity 5.5
- MEN1 (menin 1): biochemical pActivity 4.85
- ALOX15 (arachidonate 15-lipoxygenase): biochemical pActivity 4.6
- KMT2A (lysine methyltransferase 2A): biochemical pActivity 4.85
- P2RY6 (pyrimidinergic receptor P2Y6): antagonist; biochemical pActivity 7.4; cellular pActivity 7.49
- MAPT (microtubule associated protein tau): biochemical pActivity 4.85
